Organism: Homo sapiens
Source: Enrichr library BioPlex 2017
Set type: proteins that physically interact with the named protein or belong to its complex
Resource: http://bioplex.hms.harvard.edu/

Genes (12):
- BAG4 (BAG cochaperone 4)
- CARD9 (caspase recruitment domain family member 9)
- CCDC102B (coiled-coil domain containing 102B)
- CCDC59 (coiled-coil domain containing 59)
- DCP1A (decapping mRNA 1A)
- DCP1B (decapping mRNA 1B)
- DCP2 (decapping mRNA 2)
- DDX6 (DEAD-box helicase 6)
- GRN (granulin precursor)
- KLK10 (kallikrein related peptidase 10)
- LPXN (leupaxin)
- PIM1 (Pim-1 proto-oncogene, serine/threonine kinase)

Gene list: EDC3
